Organism: Caenorhabditis elegans
Source: WormEnrichr library GO Cellular Component AutoRIF
Set type: genes linked to the term through PubMed papers that mention both

Genes (28):
let-413 sqv-8 sax-7 pas-7 glr-1 ykt-6 apa-2 unc-10 dao-5 arf-1 snb-1 apm-3 rme-1 rme-2 lin-3 agef-1 let-23 dyn-1 dpy-23 cyp-33E1 unc-101 lst-4 odr-10 rme-6 ltah-1.1
erm-1 ehs-1 rab-5

Gene list: clathrin adaptor complex (GO:0030131)
